Relations of Homo sapiens LMNB1 in curated interaction databases, through Pathway Commons

LMNB1 interacts with ABCE1 (BioGRID) [PMID 25659154]; ABCG8 (IntAct/BioGRID) [PMID 21988832]; ACE2 (BioGRID) [PMID 36057605]; ACSL3 (BioGRID) [PMID 34079125]; ACTB (BioGRID) [PMID 35831314]; ACTR10 (BioGRID) [PMID 22863883]; ACTR1A (BioGRID) [PMID 22863883]; ACTR1B (BioGRID) [PMID 22863883]; ADRB2 (BioGRID) [PMID 23798571]; AGGF1 (BioGRID) [PMID 34079125]; AGK (BioGRID) [PMID 35271311]; AGR2 (BioGRID) [PMID 30575818]; AHCTF1 (BioGRID) [PMID 34079125]; AHCY (IntAct) [PMID 28877994]; AIFM1 (DIP) [PMID 25799061]; AIRE (IntAct/BioGRID) [PMID 20085707]; AKTIP (BioGRID) [PMID 27512140]; ALDH1B1 (BioGRID) [PMID 35271311]; ALDH3A2 (BioGRID) [PMID 34079125]; ALK (IntAct) [PMID 14968112]; ANKRD55 (BioGRID) [PMID 31620119]; ANLN (BioGRID) [PMID 31586073]; API5 (BioGRID) [PMID 35831314]; APOBEC3C (BioGRID) [PMID 35271311]; AQR (BioGRID) [PMID 35271311].
LMNB1 interacts with AR (BioGRID) [PMID 32814769]; ARHGAP21 (BioGRID) [PMID 35271311]; ARHGAP24 (BioGRID) [PMID 36168627]; ARHGAP27 (BioGRID) [PMID 26496610]; ARL5A (BioGRID) [PMID 35844135]; ARL6IP5 (BioGRID) [PMID 34079125]; ATAD1 (BioGRID) [PMID 35271311]; ATF4 (IntAct/BioGRID) [PMID 21988832]; ATG12 (IntAct) [PMID 17353931]; ATG16L1 (BioGRID) [PMID 30196744]; ATP6AP2 (BioGRID) [PMID 34079125]; ATRX (BioGRID) [PMID 35271311]; AUP1 (BioGRID) [PMID 34079125]; B3GAT1 (BioGRID) [PMID 34079125]; BANF1 (BioGRID) [PMID 35271311]; BCAP31 (BioGRID) [PMID 34079125]; BCAR3 (IntAct) [PMID 17353931]; BCAS2 (BioGRID) [PMID 35271311]; BCCIP (BioGRID) [PMID 35831314]; BCL2 (HPRD) [PMID 12624108]; BCLAF1 (BioGRID) [PMID 35271311]; BGLT3 (BioGRID) [PMID 32347575]; BID (HPRD) [PMID 12624108]; BIRC3 (BioGRID) [PMID 30948266]; BMPR1A (BioGRID) [PMID 27684187].
LMNB1 interacts with BMS1 (BioGRID) [PMID 35271311]; BRCA1 (BioGRID) [PMID 26831064]; BRD4 (BioGRID) [PMID 31239290]; BTF3 (BioGRID) [PMID 33644029]; C17orf49 (BioGRID) [PMID 20850016]; C1QBP (BioGRID) [PMID 34079125, 35831314]; C1orf131 (BioGRID) [PMID 35271311]; C1orf52 (BioGRID) [PMID 34079125]; CAMLG (BioGRID) [PMID 34079125]; CANX (BioGRID) [PMID 34079125]; CASP3 (HPRD) [PMID 11901153]; CASP6 (HPRD) [PMID 11901153]; CBX2 (IntAct/BioGRID) [PMID 27705803]; CBX5 (BioGRID) [PMID 35271311]; CCDC181 (IntAct/BioGRID) [PMID 30021884]; CCDC47 (BioGRID) [PMID 34079125]; CCDC8 (BioGRID) [PMID 24711643]; CCDC88B (IntAct/BioGRID) [PMID 32296183]; CCND1 (BioGRID) [PMID 21654808]; CCNF (BioGRID) [PMID 36114006]; CCP110 (BioGRID) [PMID 35271311]; CCT6B (BioGRID) [PMID 35271311]; CD274 (BioGRID) [PMID 36376293]; CDC34 (BioGRID) [PMID 29564676]; CDC37 (BioGRID) [PMID 35831314].
LMNB1 interacts with CDC42 (BioGRID) [PMID 31871319]; CDCA2 (BioGRID) [PMID 34079125]; CDK1 (BioGRID/HPRD) [PMID 8034666, 11901153]; CDK11A (BioGRID) [PMID 35271311]; CDK5RAP3 (BioGRID) [PMID 34079125]; CDK7 (BioGRID) [PMID 36042349]; CDK9 (BioGRID) [PMID 26209609]; CDKAL1 (BioGRID) [PMID 34079125]; CENPA (BioGRID) [PMID 34079125]; CENPH (IntAct/BioGRID) [PMID 32296183]; CFTR (IntAct/BioGRID) [PMID 26618866, 29924966, 31324722, 36012204]; CHCHD3 (BioGRID) [PMID 35271311]; CHD3 (BioGRID) [PMID 28977666]; CHD4 (BioGRID) [PMID 28977666, 35831314]; CHEK2 (IntAct/BioGRID) [PMID 23178491]; CHMP4B (BioGRID) [PMID 31586073]; CHMP4C (BioGRID) [PMID 31586073]; CIC (BioGRID) [PMID 29844126]; CISD2 (BioGRID) [PMID 34079125]; CIT (BioGRID) [PMID 31586073]; CKAP4 (BioGRID) [PMID 34079125]; CKB (BioGRID) [PMID 35831314]; CLCN7 (BioGRID) [PMID 34079125]; CLPTM1L (BioGRID) [PMID 34079125]; CMTR1 (BioGRID) [PMID 34079125].
LMNB1 interacts with COLEC10 (HPRD) [PMID 16236267]; COX15 (IntAct/BioGRID) [PMID 29128334]; COX5A (BioGRID) [PMID 35271311]; CPSF7 (BioGRID) [PMID 35271311]; CRNKL1 (BioGRID) [PMID 35271311]; CRY1 (IntAct) [PMID 23133559]; CSE1L (BioGRID) [PMID 35271311]; CTNNB1 (BioGRID) [PMID 26912724, 27684187]; CTTN (IntAct) [PMID 28877994]; CUL3 (BioGRID) [PMID 35563538]; CUL7 (BioGRID) [PMID 24711643]; CWC27 (BioGRID) [PMID 34079125]; CXADR (BioGRID) [PMID 34079125]; DCPS (BioGRID) [PMID 29478914]; DCTN2 (BioGRID) [PMID 22863883]; DCTN3 (BioGRID) [PMID 22863883]; DDRGK1 (BioGRID) [PMID 34079125]; DDX10 (BioGRID) [PMID 35271311]; DDX18 (BioGRID) [PMID 35271311]; DDX21 (BioGRID) [PMID 22939629, 35271311]; DDX23 (BioGRID) [PMID 35271311]; DDX39A (BioGRID) [PMID 35831314]; DDX39B (BioGRID) [PMID 35271311]; DDX49 (BioGRID) [PMID 35271311]; DDX50 (BioGRID) [PMID 34079125, 35271311].
LMNB1 interacts with DDX54 (BioGRID) [PMID 34079125]; DERL1 (BioGRID) [PMID 34079125]; DHCR7 (BioGRID) [PMID 34079125]; DHRS7 (BioGRID) [PMID 34079125]; DHX30 (BioGRID) [PMID 34079125]; DHX40 (BioGRID) [PMID 34079125]; DHX57 (BioGRID) [PMID 34079125]; DIRAS3 (BioGRID) [PMID 34079125]; DKC1 (BioGRID) [PMID 35271311]; DLG1 (BioGRID) [PMID 35271311]; DLST (IntAct/BioGRID) [PMID 29128334]; DMAP1 (IntAct/BioGRID) [PMID 32296183]; DNAJB1 (BioGRID) [PMID 35271311]; DNAJB6 (BioGRID) [PMID 33957083]; DNAJC1 (BioGRID) [PMID 33957083, 34079125]; DNAJC16 (BioGRID) [PMID 33957083]; DNAJC25 (BioGRID) [PMID 33957083]; DPP4 (BioGRID) [PMID 34709727]; EED (BioGRID) [PMID 24457600]; EGF (BioGRID) [PMID 19727227]; EIF3H (BioGRID) [PMID 32269044]; EIF6 (BioGRID) [PMID 22939629]; ELAVL1 (BioGRID) [PMID 19322201]; ELOVL2 (BioGRID) [PMID 34079125]; ELOVL5 (BioGRID) [PMID 34079125].
LMNB1 interacts with EMD (DIP/BioGRID) [PMID 12670476, 17620012, 21346760, 34079125]; EPPK1 (BioGRID) [PMID 34079125]; ERGIC1 (BioGRID) [PMID 34079125]; ERH (BioGRID) [PMID 35271311]; ESR1 (BioGRID) [PMID 33731348]; ESR2 (BioGRID) [PMID 29509190]; EZH2 (BioGRID) [PMID 36517590]; FAF2 (BioGRID) [PMID 34079125]; FAM136A (BioGRID) [PMID 35271311]; FAM162A (BioGRID) [PMID 35271311]; FAM169A (IntAct/BioGRID) [PMID 32296183, 34079125]; FAM50A (BioGRID) [PMID 34079125]; FANCD2 (BioGRID) [PMID 31180492]; FBXO6 (BioGRID) [PMID 22268729]; FN1 (BioGRID) [PMID 19738201]; FNDC3A (BioGRID) [PMID 34079125]; FOXC1 (BioGRID) [PMID 34551306]; G3BP1 (BioGRID) [PMID 35831314]; GABARAP (IntAct/DIP/BioGRID) [PMID 26524528]; GABRA1 (BioGRID) [PMID 36030824]; GCC2 (BioGRID) [PMID 35271311]; GGT7 (BioGRID) [PMID 34079125]; GIT2 (IntAct/BioGRID) [PMID 21988832]; GJA1 (BioGRID) [PMID 34079125]; GJD3 (BioGRID) [PMID 34079125].
LMNB1 interacts with GNAI2 (IntAct/BioGRID) [PMID 28514442]; GPAT4 (BioGRID) [PMID 34079125]; GPR89A (BioGRID) [PMID 34079125]; GPR89B (BioGRID) [PMID 34079125]; GSK3B (BioGRID) [PMID 30711629]; GTF3C4 (BioGRID) [PMID 34079125]; GTPBP4 (BioGRID) [PMID 35271311]; GZMA (HPRD) [PMID 11331782]; GZMB (HPRD) [PMID 11331782]; H1-1 (BioGRID) [PMID 35831314]; H1-2 (BioGRID) [PMID 35271311]; H1-3 (BioGRID) [PMID 35271311]; H2AC14 (BioGRID) [PMID 35271311]; H2AC20 (BioGRID) [PMID 35271311]; H2AZ1 (BioGRID) [PMID 34079125]; H2BC21 (BioGRID) [PMID 35271311]; H4C1 (BioGRID) [PMID 30804502, 35271311]; H4C11 (BioGRID) [PMID 30804502, 35271311]; H4C12 (BioGRID) [PMID 30804502, 35271311]; H4C13 (BioGRID) [PMID 30804502, 35271311]; H4C14 (BioGRID) [PMID 30804502, 35271311]; H4C15 (BioGRID) [PMID 30804502, 35271311]; H4C16 (BioGRID) [PMID 30804502, 35271311]; H4C2 (BioGRID) [PMID 30804502, 35271311]; H4C3 (BioGRID) [PMID 30804502, 35271311].
LMNB1 interacts with H4C4 (BioGRID) [PMID 30804502, 35271311]; H4C5 (BioGRID) [PMID 30804502, 35271311]; H4C6 (BioGRID) [PMID 30804502, 35271311]; H4C8 (BioGRID) [PMID 30804502, 35271311]; H4C9 (BioGRID) [PMID 30804502, 35271311]; HDAC1 (BioGRID) [PMID 35831314]; HDGF (BioGRID) [PMID 35831314]; HDLBP (BioGRID) [PMID 36244648]; HECW2 (BioGRID) [PMID 24163370, 29753763]; HELLS (BioGRID) [PMID 34079125]; HERC2 (BioGRID) [PMID 29511261]; HLA-B (IntAct) [PMID 17353931]; HM13 (BioGRID) [PMID 34079125]; HMGA1 (BioGRID) [PMID 34079125]; HMGA2 (BioGRID) [PMID 34079125]; HMGB3 (BioGRID) [PMID 34079125]; HMOX2 (BioGRID) [PMID 34079125]; HNRNPA1 (BioGRID) [PMID 22446626]; HNRNPA3 (BioGRID) [PMID 35271311]; HNRNPH1 (BioGRID) [PMID 26760575]; HNRNPH3 (BioGRID) [PMID 35271311]; HNRNPK (BioGRID) [PMID 35831314]; HNRNPL (BioGRID) [PMID 35271311, 35831314]; HNRNPM (BioGRID) [PMID 22939629]; HNRNPU (BioGRID) [PMID 35831314].
LMNB1 interacts with HOXA13 (BioGRID) [PMID 34079125]; HP1BP3 (BioGRID) [PMID 22939629, 34079125]; HRAS (IntAct) [PMID 30194290]; HSD17B11 (BioGRID) [PMID 34079125]; HSD3B7 (BioGRID) [PMID 34079125]; HSPA1A (BioGRID) [PMID 32687490]; HSPA1B (BioGRID) [PMID 32687490]; HSPA4 (BioGRID) [PMID 35831314]; HSPA4L (BioGRID) [PMID 35831314]; HSPA7 (BioGRID) [PMID 32687490]; HSPA8 (BioGRID) [PMID 26344197]; IGF2R (BioGRID) [PMID 34079125]; ILF3 (BioGRID) [PMID 22939629, 35831314]; ILK (IntAct/BioGRID) [PMID 25852190]; IQGAP1 (BioGRID) [PMID 35831314]; ISY1 (BioGRID) [PMID 35271311]; ITGA4 (BioGRID) [PMID 22623428]; ITGB1 (BioGRID) [PMID 34079125]; ITPR3 (BioGRID) [PMID 34079125]; JPH1 (BioGRID) [PMID 34079125]; JUN (IntAct) [PMID 25609649]; JUP (BioGRID) [PMID 35831314]; KATNAL2 (IntAct) [PMID 26929214]; KATNB1 (IntAct) [PMID 26929214]; KBTBD6 (BioGRID) [PMID 34079125].
LMNB1 interacts with KCTD10 (BioGRID) [PMID 31280863]; KCTD9 (BioGRID) [PMID 36055981]; KIF14 (BioGRID) [PMID 31586073]; KIF20A (BioGRID) [PMID 31586073]; KIFC3 (DIP) [PMID 25799061]; KLC2 (BioGRID) [PMID 35831314]; KPNA1 (IntAct/BioGRID) [PMID 26496610, 32296183, 34079125, 35271311]; KPNA2 (BioGRID) [PMID 35271311]; KPNA4 (BioGRID) [PMID 26344197]; KPNA5 (IntAct/BioGRID) [PMID 25158218, 32296183]; KPNA6 (IntAct/BioGRID) [PMID 32296183, 35271311]; KPNB1 (BioGRID) [PMID 35271311]; KRAS (IntAct/BioGRID) [PMID 30194290, 34079125]; KRT19 (BioGRID) [PMID 34079125]; LAMP2 (BioGRID) [PMID 34079125]; LAMP3 (BioGRID) [PMID 34079125]; LAS1L (BioGRID) [PMID 35271311]; LBR (BioGRID/HPRD) [PMID 12490158, 34079125, 35271311]; LEMD3 (BioGRID) [PMID 34079125]; LGALS9 (BioGRID) [PMID 31995728]; LMAN1 (BioGRID) [PMID 34079125]; LMBR1L (BioGRID) [PMID 31073040]; LMF2 (BioGRID) [PMID 34079125]; LMNA (BIND/IntAct/DIP/BioGRID/HPRD) [PMID 7628545, 11792809, 19727227, 21346760, 21988832, 22412018 and 15 more]; LMNB2 (IntAct/DIP/BioGRID) [PMID 21346760, 24981860, 26524528, 30021884, 32296183, 33961781 and 2 more].
LMNB1 interacts with LNPK (BioGRID) [PMID 34079125]; LOXL2 (BioGRID) [PMID 31409639]; LRRC41 (BioGRID) [PMID 34079125]; LRRC59 (BioGRID) [PMID 34079125]; LRRK2 (IntAct/BioGRID) [PMID 23075850, 31046837]; LSG1 (BioGRID) [PMID 34079125]; LSM2 (BioGRID) [PMID 35831314]; M1AP (IntAct/BioGRID) [PMID 32296183]; MACO1 (BioGRID) [PMID 34079125]; MACROH2A1 (BioGRID) [PMID 34079125, 35271311]; MACROH2A2 (BioGRID) [PMID 35271311]; MAGED1 (BioGRID) [PMID 35271311]; MAGOH (BioGRID) [PMID 35271311]; MAGT1 (BioGRID) [PMID 22939629]; MAP1LC3A (IntAct/DIP/BioGRID) [PMID 26524528]; MAP1LC3B (IntAct/DIP/BioGRID) [PMID 26524528]; MAP1LC3C (IntAct/DIP/BioGRID) [PMID 26524528]; MARCHF5 (BioGRID) [PMID 32877691]; MARCKS (BioGRID) [PMID 34079125]; MBIP (IntAct/BioGRID) [PMID 21988832]; MBOAT7 (BioGRID) [PMID 34079125]; MCM2 (BioGRID) [PMID 25963833, 35831314]; MCM3AP (BioGRID) [PMID 34079125]; MCM4 (BioGRID) [PMID 35831314]; MCM5 (BioGRID) [PMID 35831314].
LMNB1 interacts with MCM6 (BioGRID) [PMID 35831314]; MCM7 (IntAct) [PMID 23764002]; MCM8 (BioGRID) [PMID 35271311]; MDH1 (BioGRID) [PMID 35271311]; MELK (BioGRID/HPRD) [PMID 16216881]; METTL14 (IntAct/BioGRID) [PMID 29507755]; MTF1 (BioGRID) [PMID 28416769]; MTG2 (BioGRID) [PMID 32877691]; MTPAP (BioGRID) [PMID 34079125]; MXRA7 (BioGRID) [PMID 34079125]; MYBBP1A (BioGRID) [PMID 35271311]; MYC (BioGRID) [PMID 29467282, 36424410]; MYCN (BioGRID) [PMID 35013218]; MYO1F (IntAct/BioGRID) [PMID 30021884]; NAE1 (BioGRID) [PMID 35831314]; NAPA (IntAct) [PMID 28877994]; NAPG (IntAct) [PMID 28877994]; NAT10 (BioGRID) [PMID 35271311]; NCAPH (BioGRID) [PMID 22863883]; NCBP3 (IntAct) [PMID 26382858]; NCSTN (BioGRID) [PMID 22939629]; NDC1 (BioGRID) [PMID 34079125, 35271311]; NDEL1 (BioGRID) [PMID 19198602]; NDUFA3 (BioGRID) [PMID 35271311]; NDUFAF2 (BioGRID) [PMID 35271311].
LMNB1 interacts with NDUFB9 (BioGRID) [PMID 35271311]; NDUFS1 (BioGRID) [PMID 35271311]; NES (IntAct/BioGRID) [PMID 26496610]; NFKB1 (IntAct) [PMID 25609649]; NIN (BioGRID) [PMID 28718761]; NIP7 (BioGRID) [PMID 35271311]; NIPBL (BioGRID) [PMID 35271311]; NKX2-1 (BioGRID) [PMID 28192407]; NLRP7 (BioGRID) [PMID 33838681]; NMI (BioGRID) [PMID 35831314]; NOP14 (BioGRID) [PMID 35271311]; NOP2 (BioGRID) [PMID 35271311]; NOP58 (BioGRID) [PMID 35271311]; NPM1 (IntAct/BioGRID) [PMID 14968112, 35271311]; NR2C2 (BioGRID) [PMID 30463901]; NSA2 (BioGRID) [PMID 35271311]; NSD3 (BioGRID) [PMID 34079125]; NSDHL (BioGRID) [PMID 34079125]; NTRK1 (BioGRID) [PMID 25921289]; NUDCD2 (BioGRID) [PMID 32665550]; NUP107 (BioGRID) [PMID 34079125]; NUP133 (BioGRID) [PMID 34079125]; NUP153 (BioGRID) [PMID 34079125, 35271311]; NUP155 (BioGRID) [PMID 34079125]; NUP160 (BioGRID) [PMID 34079125, 35271311].
LMNB1 interacts with NUP205 (BioGRID) [PMID 34079125]; NUP43 (BioGRID) [PMID 37689310]; NUP50 (BioGRID) [PMID 34079125, 35271311]; NUP85 (BioGRID) [PMID 34079125]; NUP93 (BioGRID) [PMID 35271311]; NUP98 (BioGRID) [PMID 34079125]; NUPR1 (BioGRID) [PMID 32780723]; OBSL1 (BioGRID) [PMID 24711643]; OCIAD1 (BioGRID) [PMID 32877691]; OPA1 (BioGRID) [PMID 34079125]; PANX1 (BioGRID) [PMID 34079125]; PARP1 (BioGRID) [PMID 35013556]; PASK (IntAct) [PMID 21418524]; PCGF2 (BioGRID) [PMID 19727227]; PCYT1A (BioGRID) [PMID 34079125]; PDCD4 (BioGRID) [PMID 35831314]; PDE6D (BioGRID) [PMID 33961781]; PDHA1 (IntAct/BioGRID) [PMID 29128334]; PES1 (BioGRID) [PMID 35271311]; PGRMC1 (BioGRID) [PMID 34079125]; PGRMC2 (BioGRID) [PMID 34079125]; PHB2 (BioGRID) [PMID 35271311]; PHC3 (IntAct/BioGRID) [PMID 27705803]; PHGDH (IntAct) [PMID 28877994]; PIAS1 (BioGRID) [PMID 34079125, 34537242].
LMNB1 interacts with PIAS2 (IntAct/BioGRID) [PMID 21516116, 34079125]; PIH1D2 (IntAct/BioGRID) [PMID 32296183]; PINK1 (BioGRID) [PMID 31300519]; PINX1 (BioGRID) [PMID 34079125, 35271311]; PKMYT1 (BioGRID) [PMID 34079125]; PLEC (HPRD) [PMID 2023931]; PLEKHA4 (BioGRID) [PMID 31091453]; PLEKHA7 (IntAct) [PMID 28877994]; PML (BioGRID) [PMID 34079125]; POLR2I (BioGRID) [PMID 35271311]; POM121 (BioGRID) [PMID 34079125]; POM121C (BioGRID) [PMID 34079125]; POU2F1 (BioGRID) [PMID 21897860, 23580612]; PPAN (BioGRID) [PMID 34079125]; PPIL2 (BioGRID) [PMID 34079125]; PPIL4 (BioGRID) [PMID 34079125]; PPP1R13B (IntAct/BioGRID) [PMID 32296183]; PPP1R7 (BioGRID) [PMID 35831314]; PPP3CA (BioGRID) [PMID 35831314]; PRAF2 (BioGRID) [PMID 34079125]; PRC1 (BioGRID) [PMID 31586073]; PREB (BioGRID) [PMID 34079125]; PRKCA (BioGRID/HPRD) [PMID 11901153, 12135703]; PRKCB (BioGRID/HPRD) [PMID 8034666, 11901153]; PRKCD (HPRD) [PMID 11901153].
LMNB1 interacts with PRKDC (DIP) [PMID 21346760]; PRKN (BioGRID) [PMID 24244333, 35256949, 35509820]; PRPF8 (BioGRID) [PMID 35271311]; PRPH (HPRD) [PMID 1986862]; PTEN (BioGRID) [PMID 31685992]; PTPN1 (BioGRID) [PMID 32877691, 34079125]; PTPRA (IntAct/BioGRID) [PMID 30021884]; PUM3 (BioGRID) [PMID 35271311]; PXMP2 (BioGRID) [PMID 34079125]; RAB11A (BioGRID) [PMID 34079125]; RAB35 (BioGRID) [PMID 34079125]; RAB3B (BioGRID) [PMID 34079125]; RAB4A (BioGRID) [PMID 34079125]; RAB5C (BioGRID) [PMID 34079125]; RAB9A (BioGRID) [PMID 34079125]; RABL3 (BioGRID) [PMID 34079125]; RAC1 (BioGRID) [PMID 19961560, 31871319]; RAC2 (BioGRID) [PMID 31871319]; RAC3 (BioGRID) [PMID 31871319]; RAD51 (BioGRID) [PMID 28613254]; RAD54L2 (BioGRID) [PMID 34079125]; RAF1 (BioGRID) [PMID 36244648]; RALY (BioGRID) [PMID 35271311]; RAN (BioGRID) [PMID 35271311]; RANBP1 (BioGRID) [PMID 35271311].
LMNB1 interacts with RANBP2 (BioGRID) [PMID 35271311]; RANBP9 (BioGRID) [PMID 35833506]; RANGAP1 (BioGRID) [PMID 35271311]; RARA (BioGRID) [PMID 35271311]; RB1 (BioGRID) [PMID 35831314]; RBM11 (BioGRID) [PMID 34079125]; RBM25 (BioGRID) [PMID 35271311]; RBM39 (BioGRID) [PMID 28302793]; RBM8A (BioGRID) [PMID 35271311]; RBX1 (BioGRID) [PMID 30349055]; RCC1 (BioGRID) [PMID 35271311]; RCHY1 (BioGRID) [PMID 34091597]; RCL1 (BioGRID) [PMID 35271311]; RCOR1 (BioGRID) [PMID 35831314]; RECQL4 (BioGRID) [PMID 29229926]; REEP2 (BioGRID) [PMID 35271311]; REEP5 (BioGRID) [PMID 34079125]; REST (BioGRID) [PMID 27976729]; RHOA (BioGRID) [PMID 31871319]; RHOC (BioGRID) [PMID 31871319]; RHOD (BioGRID) [PMID 31871319]; RHOF (BioGRID) [PMID 31871319]; RHOG (BioGRID) [PMID 31871319]; RHOH (BioGRID) [PMID 31871319]; RIN3 (IntAct/BioGRID) [PMID 32552912].
LMNB1 interacts with RND2 (BioGRID) [PMID 31871319]; RNF113A (BioGRID) [PMID 35819319]; RNF123 (BioGRID) [PMID 29676528]; RNF13 (BioGRID) [PMID 20230530]; RNF169 (BioGRID) [PMID 34079125]; RNF220 (BioGRID) [PMID 33964137]; RNF4 (BioGRID) [PMID 29180619]; RNPS1 (BioGRID) [PMID 35271311]; RPA1 (BioGRID) [PMID 26344197]; RPA3 (BioGRID) [PMID 26344197]; RPF1 (BioGRID) [PMID 35271311]; RPL36A (BioGRID) [PMID 35271311]; RPN1 (IntAct/BioGRID) [PMID 28877994, 34079125]; RPN2 (BioGRID) [PMID 34079125]; RPRD1B (IntAct) [PMID 28877994]; RPS29 (BioGRID) [PMID 35271311]; RPSA (IntAct) [PMID 28877994]; RRBP1 (IntAct) [PMID 28877994]; RRP1 (BioGRID) [PMID 35271311]; RRP36 (BioGRID) [PMID 35271311]; RRP8 (BioGRID) [PMID 35271311]; RSL1D1 (BioGRID) [PMID 35271311]; RSL24D1 (BioGRID) [PMID 35271311]; RSPRY1 (IntAct) [PMID 28877994]; RTCA (IntAct) [PMID 17353931].
LMNB1 interacts with RUNX1 (BioGRID) [PMID 28533407]; RXRA (BioGRID) [PMID 27684187]; S100A7 (BioGRID) [PMID 35271311]; SAFB (IntAct) [PMID 28877994]; SAP18 (BioGRID) [PMID 35271311]; SCARNA22 (BioGRID) [PMID 22751105]; SCFD1 (BioGRID) [PMID 34079125]; SDC4 (IntAct) [PMID 28877994]; SDHA (IntAct/BioGRID) [PMID 29128334]; SEC13 (IntAct) [PMID 28877994]; SEC22B (BioGRID) [PMID 34079125]; SEC23A (IntAct) [PMID 28877994]; SEC23B (IntAct) [PMID 28877994]; SEC24C (IntAct) [PMID 28877994]; SEC61B (BioGRID) [PMID 34079125]; SEC62 (BioGRID) [PMID 34079125]; SEC63 (BioGRID) [PMID 33957083, 34079125]; SEH1L (IntAct) [PMID 28877994]; SEMA7A (IntAct) [PMID 28877994]; SENP1 (BioGRID) [PMID 34079125]; SENP2 (BioGRID) [PMID 29969578, 34079125]; SEPHS1 (IntAct) [PMID 28877994]; SEPTIN10 (BioGRID) [PMID 34079125]; SEPTIN12 (IntAct) [PMID 25775403]; SEPTIN2 (IntAct) [PMID 28877994].
LMNB1 interacts with SEPTIN7 (IntAct) [PMID 28877994]; SERPINA3 (IntAct/BioGRID) [PMID 21988832]; SERPINH1 (IntAct) [PMID 28877994]; SET (IntAct) [PMID 28877994]; SETD1A (IntAct) [PMID 28877994]; SF1 (IntAct) [PMID 28877994]; SF3B3 (BioGRID) [PMID 26344197]; SF3B6 (BioGRID) [PMID 35271311]; SFPQ (IntAct) [PMID 28877994]; SFXN1 (BioGRID) [PMID 34079125, 35271311]; SGF29 (IntAct) [PMID 28877994]; SGTA (IntAct) [PMID 28877994]; SH3GL1 (IntAct) [PMID 28877994]; SH3KBP1 (IntAct) [PMID 28877994]; SHKBP1 (IntAct) [PMID 28877994]; SIPA1L3 (IntAct) [PMID 28877994]; SLBP (IntAct) [PMID 28877994]; SLC16A11 (IntAct) [PMID 28666119]; SLC25A46 (BioGRID) [PMID 32877691]; SLC33A1 (BioGRID) [PMID 34079125]; SLFN11 (BioGRID) [PMID 33536335]; SLTM (BioGRID) [PMID 35271311]; SMARCA4 (BioGRID) [PMID 9128241]; SMARCAD1 (BioGRID) [PMID 21549307]; SMARCB1 (BioGRID) [PMID 35831314].
LMNB1 interacts with SMARCC1 (BioGRID) [PMID 35831314]; SMARCC2 (BioGRID) [PMID 35831314]; SMN1 (IntAct) [PMID 28877994]; SMN2 (IntAct) [PMID 28877994]; SMPD4 (BioGRID) [PMID 34079125]; SMTN (IntAct) [PMID 28877994]; SNAI1 (IntAct/BioGRID) [PMID 30021884]; SNAP29 (DIP) [PMID 25799061]; SNAPIN (IntAct/BioGRID) [PMID 32296183]; SNRNP200 (BioGRID) [PMID 35271311]; SNRNP40 (BioGRID) [PMID 35271311]; SNRNP70 (IntAct) [PMID 28877994]; SNRPD1 (BioGRID) [PMID 35831314]; SNU13 (BioGRID) [PMID 35271311]; SNW1 (IntAct/BioGRID) [PMID 28877994, 35271311]; SNX9 (IntAct) [PMID 28877994]; SOAT1 (BioGRID) [PMID 34079125]; SOD1 (IntAct/BioGRID) [PMID 29128334]; SORBS1 (IntAct) [PMID 28877994]; SORBS2 (IntAct) [PMID 28877994]; SOX15 (BioGRID) [PMID 35831314]; SOX2 (BioGRID) [PMID 34732716]; SPAG7 (BioGRID) [PMID 34079125]; SPART (IntAct/BioGRID) [PMID 19765186]; SPCS2 (BioGRID) [PMID 34079125].
LMNB1 interacts with SPINT1 (IntAct) [PMID 28877994]; SPRTN (BioGRID) [PMID 23254330]; SPTAN1 (IntAct/BioGRID) [PMID 11441066, 28877994, 35831314]; SPTBN1 (IntAct) [PMID 28877994]; SQSTM1 (IntAct/DIP) [PMID 26524528, 28877994]; SRC (IntAct) [PMID 28877994]; SREK1 (BioGRID) [PMID 35271311]; SRPK2 (BioGRID) [PMID 26167880]; SRPRA (BioGRID) [PMID 34079125]; SRRM2 (IntAct/BioGRID) [PMID 28877994, 35271311]; SRRT (IntAct) [PMID 28877994]; SRSF6 (BioGRID) [PMID 26344197]; SSB (BioGRID) [PMID 35831314]; SSR1 (IntAct/BioGRID) [PMID 28877994, 34079125]; ST7 (BioGRID) [PMID 29395067]; STAU1 (BioGRID) [PMID 30948266, 35271311]; STEEP1 (BioGRID) [PMID 34079125]; STIM1 (BioGRID) [PMID 34079125]; STIM2 (BioGRID) [PMID 34079125]; STIP1 (BioGRID) [PMID 33239621]; STOML2 (IntAct) [PMID 28877994]; STON2 (IntAct) [PMID 28877994]; STT3B (BioGRID) [PMID 34079125]; STX4 (BioGRID) [PMID 34079125]; STX5 (BioGRID) [PMID 34079125].
LMNB1 interacts with STX7 (BioGRID) [PMID 34079125]; SUDS3 (BioGRID) [PMID 35271311]; SUN1 (BioGRID) [PMID 34079125]; SUN2 (BioGRID) [PMID 34079125]; SUPT5H (BioGRID) [PMID 35271311]; SYNE3 (BioGRID) [PMID 34079125]; TAF15 (BioGRID) [PMID 35271311]; TBL1XR1 (BioGRID) [PMID 35831314]; TECR (BioGRID) [PMID 34079125]; TEX264 (BioGRID) [PMID 34079125]; TFCP2 (BioGRID) [PMID 31501420]; TFRC (DIP/BioGRID) [PMID 25799061, 34709727]; THOC2 (BioGRID) [PMID 35271311]; THOC7 (BioGRID) [PMID 35271311]; THRAP3 (BioGRID) [PMID 35271311]; TMEM109 (BioGRID) [PMID 34079125]; TMEM199 (BioGRID) [PMID 34079125]; TMEM209 (BioGRID) [PMID 34079125]; TMEM214 (BioGRID) [PMID 34079125]; TMEM41B (BioGRID) [PMID 30352685]; TMEM63B (IntAct/BioGRID) [PMID 26496610]; TMPO (IntAct/BioGRID/HPRD) [PMID 8324822, 9490046, 26496610, 34079125]; TMT1A (BioGRID) [PMID 34079125]; TMX1 (BioGRID) [PMID 34079125]; TNIP2 (BioGRID) [PMID 27609421].
LMNB1 interacts with TNPO3 (BioGRID) [PMID 34079125]; TOR1AIP1 (BioGRID/HPRD) [PMID 9305626, 34079125]; TOR1AIP2 (BioGRID) [PMID 34079125]; TP53 (BioGRID) [PMID 32807901]; TP53BP2 (BioGRID) [PMID 32296183]; TRIM21 (BioGRID) [PMID 32051585]; TRIM24 (BioGRID) [PMID 35803934]; TRIM28 (BioGRID) [PMID 35831314]; TRIM31 (BioGRID) [PMID 34650049]; TRIM33 (BioGRID) [PMID 35831314]; TRIM67 (BioGRID) [PMID 36215168]; TSC22D1 (IntAct) [PMID 34681573]; UBC (BioGRID) [PMID 16196087]; UBE2I (BioGRID) [PMID 32296183]; UBE2J1 (BioGRID) [PMID 34079125]; UBE2M (BioGRID) [PMID 28581483]; UBE3B (BioGRID) [PMID 35271311]; UBL3 (BioGRID) [PMID 35411049]; UBQLN1 (BioGRID) [PMID 33277362]; UBXN4 (BioGRID) [PMID 34079125]; UBXN7 (BioGRID) [PMID 34079125]; UCHL3 (BioGRID) [PMID 30559450]; UFL1 (BioGRID) [PMID 34079125]; UHRF1 (BioGRID) [PMID 34079125]; URB2 (BioGRID/HPRD) [PMID 15265697].
LMNB1 interacts with USP10 (BioGRID) [PMID 35271311]; USP11 (BioGRID) [PMID 36490346]; USP48 (BioGRID) [PMID 35831314]; USP7 (BioGRID) [PMID 34079125]; USP9X (BioGRID) [PMID 34079125]; UTP20 (BioGRID) [PMID 35271311]; UTP4 (BioGRID) [PMID 35271311]; VAPA (BioGRID) [PMID 34079125]; VAPB (BioGRID) [PMID 34079125]; VCAM1 (IntAct/BioGRID) [PMID 19738201, 22623428]; VDAC1 (IntAct/BioGRID) [PMID 29128334]; VIM (BioGRID) [PMID 11441066, 35271311]; VIRMA (BioGRID) [PMID 29507755]; VMP1 (BioGRID) [PMID 34079125]; VPS50 (DIP) [PMID 25799061]; VPS51 (IntAct/DIP) [PMID 25799061]; VPS52 (DIP) [PMID 25799061]; VPS53 (DIP) [PMID 25799061]; VPS54 (DIP) [PMID 25799061]; VRK1 (BioGRID) [PMID 34079125]; VRK2 (BioGRID) [PMID 34079125]; WBP11 (BioGRID) [PMID 35271311]; WDR18 (BioGRID) [PMID 35271311]; WDR5 (BioGRID) [PMID 33022573]; WDR76 (BioGRID) [PMID 31353912].
LMNB1 interacts with XPO1 (BioGRID) [PMID 34079125]; YAP1 (BioGRID) [PMID 25796446, 31501420]; YKT6 (BioGRID) [PMID 34079125]; YWHAB (BioGRID) [PMID 35831314]; YWHAE (BioGRID) [PMID 35831314]; YWHAQ (BioGRID) [PMID 15161933, 35831314]; YWHAZ (IntAct) [PMID 15161933]; YY1 (IntAct) [PMID 23531880]; ZBTB2 (BioGRID) [PMID 33301849]; ZC3H14 (BioGRID) [PMID 35271311]; ZC3H18 (BioGRID) [PMID 29298432, 35271311]; ZFPL1 (BioGRID) [PMID 34079125]; ZNF330 (BioGRID) [PMID 34079125]; ZNF362 (BioGRID) [PMID 34079125]; ZNF444 (BioGRID) [PMID 33961781]; ZNF512 (BioGRID) [PMID 34079125]; ZNF512B (BioGRID) [PMID 34079125]; ZNF598 (BioGRID) [PMID 28685749]; ZRANB1 (BioGRID) [PMID 35944360]; ZRANB2 (BioGRID) [PMID 35831314]; ZWINT (IntAct/BioGRID) [PMID 20360068]; ZZEF1 (BioGRID) [PMID 22863883].
LMNB1 is in a complex with ACTB (CORUM) [PMID 17620012]; API5 (CORUM) [PMID 17620012]; BANF1 (CORUM) [PMID 17620012]; BANF2 (CORUM) [PMID 17620012]; BCCIP (CORUM) [PMID 17620012]; C1QBP (CORUM) [PMID 17620012]; CDC37 (CORUM) [PMID 17620012]; CHD4 (CORUM) [PMID 17620012]; CKB (CORUM) [PMID 17620012]; DDX39A (CORUM) [PMID 17620012]; DPY30 (CORUM) [PMID 17620012]; EMD (CORUM) [PMID 17620012]; G3BP1 (CORUM) [PMID 17620012]; H1-1 (CORUM) [PMID 17620012]; H3C1 (CORUM) [PMID 17620012]; H3C10 (CORUM) [PMID 17620012]; H3C11 (CORUM) [PMID 17620012]; H3C12 (CORUM) [PMID 17620012]; H3C2 (CORUM) [PMID 17620012]; H3C3 (CORUM) [PMID 17620012]; H3C4 (CORUM) [PMID 17620012]; H3C6 (CORUM) [PMID 17620012]; H3C7 (CORUM) [PMID 17620012]; H3C8 (CORUM) [PMID 17620012]; HDAC1 (CORUM) [PMID 17620012].
LMNB1 is in a complex with HDAC3 (CORUM) [PMID 17620012]; HDGF (CORUM) [PMID 17620012]; HNRNPK (CORUM) [PMID 17620012]; HNRNPL (CORUM) [PMID 17620012]; HNRNPU (CORUM) [PMID 17620012]; ILF3 (CORUM) [PMID 17620012]; IQGAP1 (CORUM) [PMID 17620012]; LEMD3 (CORUM) [PMID 17620012]; LMNA (CORUM) [PMID 17620012]; LSM2 (CORUM) [PMID 17620012]; LSM8 (CORUM) [PMID 17620012]; MCM2 (CORUM) [PMID 17620012]; MCM4 (CORUM) [PMID 17620012]; MCM6 (CORUM) [PMID 17620012]; MED4 (CORUM) [PMID 17620012]; NMI (CORUM) [PMID 17620012]; PDCD4 (CORUM) [PMID 17620012]; RB1 (CORUM) [PMID 17620012]; RBL1 (CORUM) [PMID 17620012]; RBL2 (CORUM) [PMID 17620012]; RCOR1 (CORUM) [PMID 17620012]; SAP130 (CORUM) [PMID 17620012]; SAP18 (CORUM) [PMID 17620012]; SMARCB1 (CORUM) [PMID 17620012]; SMARCC1 (CORUM) [PMID 17620012].
LMNB1 is in a complex with SMARCC2 (CORUM) [PMID 17620012]; SNRPD1 (CORUM) [PMID 17620012]; SPTAN1 (CORUM) [PMID 17620012]; SSB (CORUM) [PMID 17620012]; TBL1XR1 (CORUM) [PMID 17620012]; TBL1Y (CORUM) [PMID 17620012]; THRA (CORUM) [PMID 17620012]; TRIM28 (CORUM) [PMID 17620012]; YWHAB (CORUM) [PMID 17620012]; YWHAE (CORUM) [PMID 17620012]; YWHAQ (CORUM) [PMID 17620012]; ZRANB2 (CORUM) [PMID 17620012].